# Indolent Non-Hodgkin Lymphoma

Organism: Homo sapiens
Source: Harmonizome dataset DisGeNET Gene-Disease Associations
Set type: disease
Association: gene-disease associations curated from genetic association studies
Measurement: genetic association by data aggregation from genome-wide association and other genetic association studies

Genes (27):
- ABCB1 (ATP binding cassette subfamily B member 1)
- ATM (ATM serine/threonine kinase)
- BAX (BCL2 associated X, apoptosis regulator)
- BCL2 (BCL2 apoptosis regulator)
- BCL2L2 (BCL2 like 2)
- BCL2L2-PABPN1 (BCL2L2-PABPN1 readthrough)
- BCL3 (BCL3 transcription coactivator)
- CDC25A (cell division cycle 25A)
- CDC25C (cell division cycle 25C)
- CDKN2A (cyclin dependent kinase inhibitor 2A)
- CRP (C-reactive protein)
- CYP4V2 (cytochrome P450 family 4 subfamily V member 2)
- DIXDC1 (DIX domain containing 1)
- FCGR3A (Fc gamma receptor IIIa)
- IL2 (interleukin 2)
- KRT20 (keratin 20)
- MS4A1 (membrane spanning 4-domains A1)
- PIK3CA (phosphatidylinositol-4,5-bisphosphate 3-kinase catalytic subunit alpha)
- PIK3CB (phosphatidylinositol-4,5-bisphosphate 3-kinase catalytic subunit beta)
- PIK3CD (phosphatidylinositol-4,5-bisphosphate 3-kinase catalytic subunit delta)
- PIK3CG (phosphatidylinositol-4,5-bisphosphate 3-kinase catalytic subunit gamma)
- RTEL1 (regulator of telomere elongation helicase 1)
- SCT (secretin)
- SMUG1 (single-strand-selective monofunctional uracil-DNA glycosylase 1)
- TBC1D9 (TBC1 domain family member 9)
- TP53 (tumor protein p53)
- ZAP70 (zeta chain of T cell receptor associated protein kinase 70)

Link: https://www.disgenet.org/browser/0/1/0/C1334170
